# ectodermal cell fate commitment

Organism: Danio rerio
Source: ZFIN single-gene phenotypes, by affected structure or process
Aspect: biological process

The cell differentiation process that results in commitment of a cell to become part of the ectoderm.

Genes whose perturbation gives this phenotype (2):
- smad1 (SMAD family member 1): (disrupted) WT + MO1-smad1 ZDB-PUB-061229-19
- smad5 (SMAD family member 5): (disrupted) WT + MO2-smad5 ZDB-PUB-061229-19

Identifier: GO:0001712
Synonyms: ectoderm cell fate commitment
Parent terms: is a cell fate commitment involved in formation of primary germ layer; part of ectoderm formation; part of ectodermal cell differentiation
